Gene set: 20078854-TableS6a
Species: Homo sapiens
Database: Harmonizome dataset GeneSigDB Published Gene Signatures
Study: PMID:20078854
Link: http://genesigdb.org/genesigdb/signaturedetail.jsp?signatureId=20078854-TableS6a
Set type: PubMedID
Association: gene-PubMedID associations by PubMedID of publication reporting gene signature
Measurement: association by data aggregation

Genes (21):
- AIF1 (allograft inflammatory factor 1)
- ATP5F1E (ATP synthase F1 subunit epsilon)
- CAMP (cathelicidin antimicrobial peptide)
- CASP5 (caspase 5)
- CSTA (cystatin A)
- DEFA1 (defensin alpha 1)
- LTF (lactotransferrin)
- PLCB3 (phospholipase C beta 3)
- PPBP (pro-platelet basic protein)
- RPL36A (ribosomal protein L36a)
- RPL6 (ribosomal protein L6)
- RPL7 (ribosomal protein L7)
- RPS25 (ribosomal protein S25)
- S100A12 (S100 calcium binding protein A12)
- SNRPE (small nuclear ribonucleoprotein polypeptide E)
- SOCS3 (suppressor of cytokine signaling 3)
- TNFSF14 (TNF superfamily member 14)
- TOMM7 (translocase of outer mitochondrial membrane 7)
- TXN (thioredoxin)
- UBA52 (ubiquitin A-52 residue ribosomal protein fusion product 1)
- USP10 (ubiquitin specific peptidase 10)
